Organism: Homo sapiens
Source: Human Phenotype Ontology gene annotations

Genes with this phenotype in their diseases (43):
- ADAMTSL2 (ADAMTS like 2): Geleophysic dysplasia (ORPHA:2623, occasional)
- AFF4 (ALF transcription elongation factor 4): cognitive impairment - coarse facies - heart defects - obesity - pulmonary involvement - short stature - skeletal dysplasia syndrome (OMIM:616368, 1/3); Cognitive impairment-coarse facies-heart defects-obesity-pulmonary involvement-short stature-skeletal dysplasia syndrome (ORPHA:444077, occasional)
- AHDC1 (AT-hook DNA binding motif containing 1): AHDC1-related intellectual disability-obstructive sleep apnea-mild dysmorphism syndrome (ORPHA:412069, occasional); AHDC1-related intellectual disability - obstructive sleep apnea - mild dysmorphism syndrome (OMIM:615829, 1/5)
- AMER1 (APC membrane recruitment protein 1): osteopathia striata with cranial sclerosis (OMIM:300373)
- B3GALT6 (beta-1,3-galactosyltransferase 6): B3GALT6-related spondylodysplastic Ehlers-Danlos syndrome (ORPHA:536467, occasional)
- BMPER (BMP binding endothelial regulator): diaphanospondylodysostosis (OMIM:608022)
- CHD6 (chromodomain helicase DNA binding protein 6): Hallermann-Streiff syndrome (ORPHA:2108, occasional)
- COL2A1 (collagen type II alpha 1 chain): Kniest dysplasia (OMIM:156550)
- DCHS1 (dachsous cadherin-related 1): Cerebrofacioarticular syndrome (ORPHA:314679, occasional); van Maldergem syndrome 1 (OMIM:601390, 1/4)
- EHMT1 (euchromatic histone lysine methyltransferase 1): Kleefstra syndrome due to a point mutation (ORPHA:261652, very rare)
- ERF (ETS2 repressor factor): Chitayat syndrome (OMIM:617180, 1/6)
- ESAM (endothelial cell adhesion molecule): neurodevelopmental disorder with intracranial hemorrhage, seizures, and spasticity (OMIM:620371, 2/2)
- FAT4 (FAT atypical cadherin 4): Cerebrofacioarticular syndrome (ORPHA:314679, occasional); van Maldergem syndrome 2 (OMIM:615546)
- FBN1 (fibrillin 1): Geleophysic dysplasia (ORPHA:2623, occasional)
- FGFR2 (fibroblast growth factor receptor 2): Pfeiffer syndrome type 3 (ORPHA:93260, very frequent); Pfeiffer syndrome type 2 (ORPHA:93259, frequent)
- FLNB (filamin B): Larsen syndrome (OMIM:150250)
- HDAC4 (histone deacetylase 4): 2q37 microdeletion syndrome (ORPHA:1001, occasional)
- HRAS (HRas proto-oncogene, GTPase): Costello syndrome (OMIM:218040)
- KMT2C (lysine methyltransferase 2C): Kleefstra syndrome due to a point mutation (ORPHA:261652, very rare)
- LTBP3 (latent transforming growth factor beta binding protein 3): Geleophysic dysplasia (ORPHA:2623, occasional)
- LTBP4 (latent transforming growth factor beta binding protein 4): cutis laxa with severe pulmonary, gastrointestinal and urinary anomalies (OMIM:613177, 2/4)
- MID1 (midline 1): Opitz GBBB syndrome (ORPHA:2745, very rare)
- MYCN (MYCN proto-oncogene, bHLH transcription factor): Megalencephaly-Polydactyly Syndrome (OMIM:620748, 1/3)
- MYRF (myelin regulatory factor): cardiac-urogenital syndrome (OMIM:618280, 1/2)
- ORC4 (origin recognition complex subunit 4): Meier-Gorlin syndrome 2 (OMIM:613800)
- ORC6 (origin recognition complex subunit 6): Meier-Gorlin syndrome 3 (OMIM:613803)
- PAX3 (paired box 3): Waardenburg syndrome type 3 (ORPHA:896, occasional)
- POLG (DNA polymerase gamma, catalytic subunit): mitochondrial DNA depletion syndrome 4a (OMIM:203700, 1/3)
- PRRX1 (paired related homeobox 1): agnathia-otocephaly complex (OMIM:202650, 1/1)
- PTBP1 (polypyrimidine tract binding protein 1): STAD syndrome (OMIM:621495, 1/1)
- RAB3GAP2 (RAB3 GTPase activating non-catalytic protein subunit 2): Martsolf syndrome 1 (OMIM:212720)
- RALGAPA1 (Ral GTPase activating protein catalytic subunit alpha 1): neurodevelopmental disorder with hypotonia, neonatal respiratory insufficiency, and thermodysregulation (OMIM:618797, 1/4)
- RAP1B (RAP1B, member of RAS oncogene family): thrombocytopenia 11 with multiple congenital anomalies and dysmorphic facies (OMIM:620654, 1/3)
- RBSN (rabenosyn, RAB effector): congenital myelofibrosis with anemia, neutropenia, developmental delay, and ocular abnormalities (OMIM:620939, 2/3)
- RNU5B-1 (RNA, U5B small nuclear 1): neurodevelopmental disorder with seizures and joint laxity (OMIM:621302, 1/1)
- RPL5 (ribosomal protein L5): Diamond-Blackfan anemia 6 (OMIM:612561)
- SETD2 (SET domain containing 2, histone lysine methyltransferase): Rabin-Pappas syndrome (OMIM:620155, 2/12)
- SNRPB (small nuclear ribonucleoprotein polypeptides B and B1): Cerebrocostomandibular syndrome (ORPHA:1393, frequent)
- SOX9 (SRY-box transcription factor 9): Campomelic dysplasia (ORPHA:140, very frequent); campomelic dysplasia (OMIM:114290, 1/5); Isolated Pierre Robin sequence (ORPHA:718, occasional)
- TRIM2 (tripartite motif containing 2): Charcot-Marie-Tooth disease type 2R (OMIM:615490)
- USP9X (ubiquitin specific peptidase 9 X-linked): intellectual developmental disorder, X-linked 99 (OMIM:300919, 1/5)
- WDR26 (WD repeat domain 26): Intellectual disability-seizures-abnormal gait-facial dysmorphism syndrome (ORPHA:513456, occasional)
- ZNF699 (zinc finger protein 699): DEGCAGS syndrome (OMIM:619488, 2/13)

Further genes annotated to more specific terms (12):
- SLC26A2 (solute carrier family 26 member 2)
- EMC1 (ER membrane protein complex subunit 1)
- HK1 (hexokinase 1)
- TONSL (tonsoku like, DNA repair protein)
- POLR1A (RNA polymerase I subunit A)
- RAC1 (Rac family small GTPase 1)
- KIF22 (kinesin family member 22)
- TRRAP (transformation/transcription domain associated protein)
- IDS (iduronate 2-sulfatase)
- GMNN (geminin DNA replication inhibitor)
- FLNA (filamin A)
- SCUBE3 (signal peptide, CUB domain and EGF like domain containing 3)

Phenotype: Tracheomalacia
Identifier: HP:0002779
Synonyms: Floppy windpipe
Parent terms: is a Abnormal tracheal morphology
Child terms with annotated genes: Tracheobronchomalacia (9); Laryngotracheomalacia (7)
